Organism: Sus scrofa
Source: Gene Ontology annotations
Aspect: biological process
Evidence codes: IEA electronic annotation; IMP mutant phenotype; ISS sequence or structural similarity

Genes annotated directly (2):
- TGFB1 (transforming growth factor beta 1): involved in, ISS; IEA
- OLR1 (oxidized low density lipoprotein receptor 1): involved in, IMP (occurs in endothelial cell) PMID:24141169

Genes annotated directly: involved in, IEA (6):
CLEC7A, F2RL1, ITGB2, SOD1, SYK, TYROBP

GO term: positive regulation of superoxide anion generation
Any process that activates or increases the frequency, rate or extent of enzymatic generation of superoxide by a cell.
Identifier: GO:0032930
Synonyms: positive regulation of superoxide release; up regulation of superoxide release; up-regulation of superoxide release; upregulation of superoxide release
Parent terms: is a regulation of superoxide anion generation; is a positive regulation of reactive oxygen species metabolic process
Regulates: positively regulates superoxide anion generation
